# MED30 (Mediator complex subunit 30)

Organism: Drosophila melanogaster
Source: TFLink, small- and large-scale evidence

Targets (42):
- Actbeta (Activin-beta)
- anne (anne boleyn)
- Asator (asator)
- ATPsynbeta (ATP synthase, beta subunit)
- Cadps (Calcium-dependent secretion activator)
- CaMKI (Calcium/calmodulin-dependent protein kinase I)
- CaMKII (Calcium/calmodulin-dependent protein kinase II)
- CG11049-RE
- CG11076 (uncharacterized protein)
- CG31998 (uncharacterized protein)
- CG31998-RA
- CG32017 (uncharacterized protein)
- ci (cubitus interruptus)
- Crk (Crk oncogene)
- dati (datilografo)
- Dyrk3 (Dual-specificity tyrosine phosphorylation-regulated kinase 3)
- eIF4G1 (eukaryotic translation initiation factor 4G1)
- Ephrin (ephrin)
- ey (eyeless)
- fd102C (forkhead domain 102C)
- gw (gawky)
- Kif3C (Kinesin family member 3C)
- lgs (legless)
- MED26 (Mediator complex subunit 26)
- Mitf (mitf)
- myo (myoglianin)
- ND-49 (NADH dehydrogenase (ubiquinone) 49 kDa subunit)
- pan (pangolin)
- PlexA (Plexin A)
- plexA-RB
- PlexB (Plexin B)
- PMCA (plasma membrane calcium ATPase)
- Pur-alpha (Purine-rich binding protein-alpha)
- Rad23 (Rad23)
- Rnf11 (Ring finger protein 11)
- RpS3A (Ribosomal protein S3A)
- Slip1 (SLo interacting protein 1)
- Sox102F (Sox102F)
- sv (shaven)
- toy (twin of eyeless)
- zfh2 (Zn finger homeodomain 2)
- Zip102B (Zinc/iron regulated transporter-related protein 102B)
